Gene set: TG(22:4(7Z,10Z,13Z,16Z)/22:1(13Z)/22:5(7Z,10Z,13Z,16Z,19Z))
Species: Homo sapiens
Database: Harmonizome dataset HMDB Metabolites of Enzymes
Link: http://www.hmdb.ca/metabolites/HMDB54763
Set type: metabolite
Association: protein-metabolite associations by manual literature curation
Measurement: association by literature curation

Genes (34):
APOA1, APOA4, APOA5, APOB, APOC3, APOE, CD36, CEL, CES1, CETP, CPT1A, CPT1B, CPT2, DGAT1, DGAT2, LIPA, LIPC, LIPE, LIPF, LIPG, LPL, MGLL, MOGAT1, MOGAT2, MOGAT3,
MTTP, P4HB, PLB1, PNLIP, PNLIPRP1, PNLIPRP2, PNPLA3, PNPLA4, SLC27A1
